GO term: alcohol sulfotransferase activity
Species: Homo sapiens
Database: Gene Ontology annotations
Description: Catalysis of the reaction: 3'-phosphoadenosine 5'-phosphosulfate + an alcohol = adenosine 3',5'-bisphosphate + an alkyl sulfate.
Identifier: GO:0004027
Synonyms: alcohol sulphotransferase activity
Parent terms: is a sulfotransferase activity
Child terms with annotated genes: cholesterol sulfotransferase activity (2)
Aspect: molecular function
Evidence codes: EXP inferred from experiment; IDA direct assay; IEA electronic annotation

Genes annotated directly (3):
- SULT1C3 (sulfotransferase family 1C member 3): enables, EXP PMID:17425406; IDA PMID:17936463; IEA
- SULT2B1 (sulfotransferase family 2B member 1): enables, EXP PMID:12145317; EXP PMID:16855051; EXP PMID:19589875; EXP PMID:21855633; 2 more
- SULT2A1 (sulfotransferase family 2A member 1): enables, EXP PMID:18042734; IDA PMID:19589875; EXP PMID:20102295; EXP PMID:21187059; 4 more

Further genes annotated to more specific terms (1):
- SULT1C2 (sulfotransferase family 1C member 2)
